ESR1 20079471 CHIPCHIP T47D HUMAN
Homo sapiens, ChEA3, literature ChIP-seq library

Content: genes bound by the factor in one published ChIP-seq study

Putative targets (195):
CERS2 TRERF1 SLC9A8 ZNF529 HIPK1 NDST1 TJP1 SLC25A19 SOCS7 ITPR1 WWP1 LMAN2L FLT4 LRATD2 YTHDC1 SYT12 SCGB3A1 ZDHHC16 CCL28 LMCD1 SEMA3C LNPEP GRIK3 BCAS1 MPDZ
TFPI2 MED13L RHOH ITGA10 NBPF10 CYP2A7 CRKL MS4A7 SLC24A3 WHRN FREM2 FOXN1 FHL2 TUBA1A KRT23 NBPF20 TRIM72 KRT19 ACSL1 FGD6 RGS7 MYOG PARD6B DLG5 TRIM55
NBPF1 CD55 DHX35 ARHGAP42 ATP10A LNX2 PHACTR1 H3-4 PRKAB2 LONP2 MDM2 CCR6 WDR26 TLE1 IER3 ANKRD30B CASP7 WIPI1 ESR1 TUBB8 FSIP1 VPS37C PDE2A TPRG1 ABCC11
GAL3ST1 SCAP PGPEP1 VEPH1 NT5C2 EPS15 SPTLC2 RYR3 CYP2B6 THSD4 MAPKAP1 SLC29A1 NEIL2 NKAIN1 SLC25A36 PGS1 ZNF552 RAPGEFL1 TMEM45B SCOC CLPSL2 NCOR2 SPPL2A TNK2 MB
KRT18 ARHGEF38 CUEDC1 CAP2 LIMS1 NBPF15 NBN PCYT1A GRIK4 FUNDC1 E2F3 PRUNE1 PTP4A2 BCAM DEFB109A MAP6D1 REEP5 GALNT17 PIP ARFGEF1 TPM3 NBPF8 TMPRSS11E PPIAL4A ZNF341
MYOF KAT6B ARL3 MED4 FKBP4 POTEB SPINK7 HDAC11 SLC16A6 ZBTB37 SPINK14 BTBD9 HOXB3 MTDH ZFP36L1 ADGRF1 CA12 ABCD4 LRRC49 NOTCH2NLA PON1 CALM1 MAPT CCDC57 GPC6
PDCD10 RERG MAX TMEM87A OSGIN1 CCDC6 MRFAP1 IGSF3 AGR3 NBPF3 SERPINA1 CEACAM3 IRX5 FRAT2 TMEM121 MLPH ALDH3B2 ZNF385A STARD13 TF RALGPS2 FAM86C1P ZNF587 CBFA2T3 RNF144B
MYOM2 NBPF14 SMARCE1 SLC48A1 GPR65 DHCR24 KDM2A DSTN EBAG9 ESR2 GTF3C4 BUD31 AGR2 LGALS8 RGPD5 ANXA6 CCDC125 GREB1 HOXC10 LEKR1
